Organism: Homo sapiens
Source: miEAA, miRWalk GO mature

microRNAs (2):
- hsa-miR-19a-3p
- hsa-miR-203a-3p

microRNA set: GO0002925 positive regulation of humoral immune response mediated by circulating immunoglobulin
